Gene list: Proteins Involved in Myocardial Ischemia
Species: Homo sapiens
Database: Enrichr library Elsevier Pathway Collection
Set type: genes taking part in a curated pathway
Resource: http://www.transgene.ru/disease-pathways/

Genes (252):
ABCC8, ACE, ACE2, ADIPOQ, ADM, ADM2, ADORA2A, ADORA3, ADRB1, AGER, AGT, AGTR1, AHSG, AIFM1, AKT1, ALB, ANG, ANGPT1, ANKRD1, ANXA1, APLN, APOA1, APOB, APOE, ARRB1,
ASIC3, ATF6, ATP5MF, AVP, BAX, BAZ1B, BCL2, BCL2L1, BDKRB2, BSG, C1QTNF9, C5, CALCA, CASP3, CAST, CAT, CAV1, CAV3, CCL2, CCN4, CCR2, CD40LG, CDH13, CDK5, CMA1,
CR1, CRP, CSF1, CSF3, CTF1, CTH, CTNNB1, CTSD, CXCL12, CXCL5, CXCL8, CXCR4, CYBA, CYCS, CYP2J2, DNTT, DPP4, EDN1, EDNRA, EDNRB, EGLN1, EGLN2, EGR1, ELANE, ENPP1,
ENTPD1, EPHX2, EPO, ESR1, F2, F2RL1, FABP2, FAS, FGF1, FGF2, FOS, FSTL1, GAPDH, GCG, GDF15, GH1, GHRL, GJA1, GLG1, GPX4, GSK3B, HAMP, HGF, HIF1A, HMGB1,
HMGCR, HMOX1, HP, HRH3, HSP90AA1, HSPA1A, HSPB1, HSPB2, HSPB6, HSPD1, HSPG2, HTR2A, ICAM1, IGF1, IL10, IL18, IL2, IL6, INS, IRAK4, ITGA2B, ITGB2, JAK2, JUN, KLK1,
KMT2A, KNG1, LCAT, LEP, LIF, LPL, MAP3K5, MAPK1, MAPK14, MAPK3, MAPK7, MAPK8, MB, MDK, MEF2A, MFN2, MIF, MLYCD, MMP2, MMP9, MPO, MSRA, MTHFR, MTOR, MTTP,
MYBPC3, MYDGF, MYLK, MYOCD, NOS1, NOS2, NOS3, NOX4, NPPA, NPPB, NPPC, NPY, NR3C2, NTN1, OGDH, OXT, PARP1, PDE5A, PDPK1, PECAM1, PENK, PGF, PIK3CG, PLA2G6, PLA2G7,
PLAT, POMC, POSTN, PPARA, PPARD, PPIA, PPID, PRKCB, PRKCD, PRKCE, PROC, PTEN, PTGER4, PTGIS, PTGS1, PTGS2, PTK2, PTN, PTX3, REN, RHEB, ROCK1, S1PR2, S1PR3, SAA1,
SAT1, SELP, SERPINE1, SERPING1, SERPINH1, SHH, SIRT1, SLC2A1, SLC2A4, SLC30A1, SLC6A2, SLC8A1, SLC9A1, SMAD2, SOD1, SOD2, SOD3, SP1, SPAM1, SPHK1, SPP1, STAT1, STAT3, STK4, STX1A,
TBXA2R, TFPI, TGFA, TGFB1, TLR2, TLR4, TMSB4X, TNF, TNNI3, TNNT2, TP53, TRAF3IP2, TRPV1, TSPO, TXN, TXNIP, UBD, UCP2, VCAM1, VEGFA, VEGFB, VIP, VWF, WNT11, XDH,
ZC3H12A, ZNF202
